Organism: Homo sapiens
Source: Rat Genome Database disease ontology annotations
Evidence codes: IAGP association of genotype and phenotype

Genes annotated directly (1):
- OTUD7A (OTU deubiquitinase 7A): IAGP from ClinVar; IAGP from OMIM; IAGP from ClinVar PMID:25741868; 1 more

Disease: NEURODEVELOPMENTAL DISORDER WITH HYPOTONIA AND SEIZURES
This disease is an autosomal recessive disorder characterized by hypotonia apparent from early infancy, global developmental delay with severely impaired intellectual development, and early-onset seizures. Heterozygous mutation carriers show a milder neurocognitive disorder with learning disabilities, similar to chromosome 15q13.3 deletion syndrome.
Identifier: DOID:9008303
Synonyms: NEDHS; NEURODEVELOPMENTAL DISORDER WITH HYPOTONIA AND SEIZURES; OTUD7A-RELATED CONDITION
Parent terms: is a epilepsy; is a Neurodevelopmental Disorders; is a Muscle Hypotonia
